GO term: aggresome assembly
Species: Homo sapiens
Database: Gene Ontology annotations
Description: The aggregation, arrangement and bonding together of a set of components to form an aggresome; requires the microtubule cytoskeleton and dynein.
Identifier: GO:0070842
Parent terms: is a inclusion body assembly
Aspect: biological process
Evidence codes: IBA biological aspect of ancestor; IDA direct assay; IMP mutant phenotype; TAS traceable author statement

Genes annotated directly (5):
- BAG3 (BAG cochaperone 3): involved in, TAS PMID:21681022
- TRIM37 (tripartite motif containing 37): involved in, IDA PMID:15885686; IBA
- PRKN (parkin RBR E3 ubiquitin protein ligase): involved in, IMP PMID:14645198
- HDAC6 (histone deacetylase 6): involved in, IMP PMID:14675537
- UBD (ubiquitin like modifier D): involved in, IDA PMID:19033385
